Trichormus variabilis: curated Gene Ontology annotations
Source: UniProt-GOA
Evidence codes: EXP inferred from experiment; ISS sequence or structural similarity

site-specific DNA-methyltransferase (cytosine-N4-specific) activity (molecular function, GO:0015667)
- avaIM (Type II methyltransferase M.AvaI): enables, ISS

plasma membrane-derived thylakoid membrane (cellular component, GO:0031676)
- petE (Plastocyanin): located in, EXP PMID:8679527
